Cell type: Monocyte, Heart muscle
Species: Mus musculus
Database: CellMarker 2.0
Cell Ontology: CL:0000576
Papers: Cell-Type-Specific Gene Regulatory Networks Underlying Murine Neonatal Heart Regeneration at Single-Cell Resolution. Cell reports 2020 (PMID 33296652)
Tissue: Heart muscle
Condition: normal

Marker genes (2):
- Itgal (integrin alpha L): experiment (PMID 33296652)
- Plac8 (placenta-specific 8): experiment (PMID 33296652)
